Organism: Homo sapiens
Source: DIANA-TarBase v9

Targets supported by CLASH (7):
CAD, EIF4E, LZTR1, PRKCI, NUCKS1, SATB2, CSPP1

Targets supported by CLASH, PAR-CLIP (1):
- CDKN1A (cyclin dependent kinase inhibitor 1A)

Targets supported by HITS-CLIP (452):
SPTBN4, LRRC59, KPNB1, PSMG2, NALCN, FLRT2, EP300, MED23, KCNQ5, NCOA2, KDM5C, CCNT2, PSMB4, UBAC2, ENSG00000281938, SUPT5H, PPP1R12B, NBEA, SSR3, VPS13D, LRRC8D, GMFB, PSMC3, BRAF, ETNK1,
MCM5, VLDLR, AHCYL1, ZBTB37, COMMD10, ATP11B, NOMO1, CREB1, TRAM1, SHOC2, SDHC, EVI5L, TPP1, FAM120B, MAP2, KCNQ3, BAHD1, ENSG00000257921, IPO7, PC, ANAPC10, DNAJA1, PLTP, TAF1, MTF1,
SP3, EGFR, MAOB, NCK1, PPM1L, PHLPP1, UBR4, GNL2, VPS8, ORC5, JADE3, ZXDC, SORL1, FLRT3, KIDINS220, CAPN1, OPTN, ELOVL6, STK32C, KCNH3, FOXK2, IGF2R, SECISBP2, FOXO3, TSPAN14,
NKTR, KDM4A, ACSL6, ENSG00000289720, MAPRE3, DENND1A, POLR1A, ACVR1, ATG7, CNTN2, HMBS, HNRNPA2B1, CHL1, TCF4, DCPH1, HERC1, TENM4, RPL11, GNAQ, GRK3, HSD17B10, ARHGAP24, DBN1, NDUFA9, TENM2,
SBNO2, ANKRD50, DSG2, RNFT2, NDRG1, ATP5MG, KITLG, CHD4, EIF5, SEL1L, MTUS2, LMO7, CPQ, ZBED1, PFAS, MARS1, FLNB, ELAPOR2, MEF2C, RBM18, SLC12A6, IQSEC2, SLC2A1, CAP1, NT5E,
MICAL2, MED15, CALD1, DDX49, NCDN, SPIN1, HECTD4, PRRC2B, ACHE, RIMKLA, TMT1B, NCAM1, REV1, CACUL1, ZFHX2, RPS10-NUDT3, FLT1, PPP6R1, ATN1, DEDD, KBTBD3, KIF5A, BHLHE41, NUDT3, SYNRG,
PAK1, TMEM178A, TENT4B, USP14, TNR, ANKRD13C, SNAP91, PCDH1, CSMD2, SLC38A3, KLC2, DLC1, ZBTB4, HTT, HEPACAM, SYT5, MARCHF6, P4HB, SEC16A, CUL1, INPP5A, DMXL2, NRXN3, TMPPE, VPS41,
BIVM-ERCC5, EIF4A2, RAB3GAP2, SLC25A3, CADM2, NCS1, TMX2-CTNND1, PPP1R14B, FCHO2, ENSG00000255639, PLP1, TTC28, SEMA6C, TOLLIP, DYNC2H1, TC2N, CAMTA1, SLCO4C1, AHI1, SPATS2L, HIF1AN, CDH20, BAZ1B, NRG3, COL4A6,
PCNP, SLC40A1, PAK3, DAZAP2, ENSG00000260371, RUSC2, GATA2, VWA5A, CTRC, EPHX1, COL1A1, FZD3, TBC1D23, GCAT, FUBP1, BSN, DIP2B, PRKACB, GDAP2, ELOVL2, SMARCD2, MNT, GTPBP4, COMMD7, EPHB2,
IDH1, CCT4, ENSG00000284989, HUWE1, CDIP1, PRADC1, WNK1, RAB5B, TENM3, MAP1A, MATR3, PSMD14, SYN1, PPHLN1, AKAP6, SYT16, DYNC1I2, SLC24A2, PINK1, ATP8A1, CREBBP, CAMK1G, SPOCK1, ACTR3, EML3,
VARS1, POFUT1, SOS2, SPRED2, TMEM181, SETD3, TMEM196, FASN, POMGNT2, CELF3, ENSG00000285238, TLE3, NBAS, GMCL1, FBXL4, PCLO, SLC7A5, FAM120A, MYO10, SFT2D1, ARFGEF3, NFATC4, RRAGD, MAP2K1, PDIK1L,
AKIRIN2, KCNAB3, USP10, ACTR10, PCDH19, SFPQ, CLIC4, TPT1, STON2, PREX1, CDC42BPB, MAP1B, CCDC6, PPME1, ATM, TBL1XR1, NCAN, SPATA20, NEFM, ENPP2, PAQR7, UCHL1, NCAM2, AP2A2, LRP1,
HS6ST2, RNF10, GRM3, TRIM36, SERINC3, CNRIP1, SPTAN1, LARP1, CSTPP1, DCAF4, NSMF, POGZ, SCN3A, ZNHIT1, DOCK3, PSD, STRN, TMEM8B, ARFGEF2, HMGCS1, REEP5, PNP, FEZ1, POSTN, ANK2,
PEA15, RBM5, SMOC1, ACACA, MTMR1, SYT4, PCCA, CRIM1, PIP4K2A, ENSG00000285382, BBOX1, SORT1, NADK, CNOT1, TUT1, SLC61A1, MACF1, PAFAH1B1, MAP4K4, ABCA3, ACTN4, LMF2, MFN2, NR1D1, ABHD12,
TMEM64, ATP6AP1, EIF2AK4, HIPK3, TRAPPC9, DYNC1LI1, USP22, TMEM65, CBX5, DYNLRB1, H1-2, FBXW4, NAV1, INA, RAPGEF5, PRKAR2A, ENSG00000285713, NSD1, DHCR7, PEG10, PFKP, UBE3C, PDE1B, AARS1, GBF1,
TIMM50, SPOCK2, ANXA11, KMT2B, DPP10, DOP1B, ARCN1, SETDB1, USP9X, COL4A2, NACC1, IDE, GRB2, PTGFRN, SLC25A29, PTPRA, AMOT, HMOX1, INTS3, PALS2, SP1, PELP1, RMND5A, H2AC7, KIAA1549,
DVL1, PDS5B, EDIL3, FAM13B, HIPK2, ASH1L, CAMSAP1, DYNC2I1, MBP, HOOK1, FOXM1, HLA-E, DGKB, ZBTB21, ZRANB2, SGIP1, RBSN, FGFR2, ASTN2, KIRREL1, SRRM2, RAPGEF4, NOTCH2, FAM237A, TNFAIP1,
TF, HERC3, WDR47, RCAN2, PPM1A, ARID4B, PTPRO, ATG13, PKIA, SLC9A7, ZNF503, RERE, DOK5, RYR2, TOPORS, BIVM, PCNX1, ITCH, GRM5, FRY, DDX17, MYCBP2, GPR4, MAGI1, CD164,
LHFPL5, PLK2

Targets supported by HITS-CLIP, PAR-CLIP (19):
- GRSF1 (G-rich RNA sequence binding factor 1)
- DCP2 (decapping mRNA 2)
- DYNC1H1 (dynein cytoplasmic 1 heavy chain 1)
- MTDH (metadherin)
- NRBP1 (nuclear receptor binding protein 1)
- CTNND1 (catenin delta 1)
- ENSG00000282988
- CSNK1A1 (casein kinase 1 alpha 1)
- ANKRD52 (ankyrin repeat domain 52)
- NSD2 (nuclear receptor binding SET domain protein 2)
- KMT2D (lysine methyltransferase 2D)
- NUFIP2 (nuclear FMR1 interacting protein 2)
- LYPLA1 (lysophospholipase 1)
- DDOST (dolichyl-diphosphooligosaccharide--protein glycosyltransferase non-catalytic subunit)
- EIF2A (eukaryotic translation initiation factor 2A)
- WIPF2 (WAS/WASL interacting protein family member 2)
- CLTC (clathrin heavy chain)
- APC (APC regulator of Wnt signaling pathway)
- SEC61A1 (SEC61 translocon subunit alpha 1)

Targets supported by PAR-CLIP (223):
AUTS2 KHSRP RILPL2 SZRD1 EFR3A A4GALT RTTN PUDP ADIPOR1 TXNDC5 UFC1 SRCAP PIDD1 AKIRIN1 HSP90AB1 PI4KB SECISBP2L MAP3K2 SH2B1 ZBTB10 YWHAG RAB31 BRWD1 MYB USP34
TET2 TMTC2 EDEM3 TFCP2 NCOR2 ARF3 PTPN12 KAT2B CORO1C SLC35A5 EIF4E2 IQGAP1 LRPPRC ACSL4 RAB11A HNRNPK CCDC71 DDX46 RPS4Y1 DOCK6 ARPP19 H2BC13 POLR3D MLLT3 CHD9
FASTK SNTB2 CHST10 APBB1 ATXN3 MAPRE2 SEC31A CREBZF SPTBN1 LRRC41 MTOR ZNF703 PLCB3 ATF7 TTC9 HIF1A TRIM4 RAB14 ELMOD2 SMAD4 SMG9 H2BC3 KAT2A PTPRM GCC1
APOO LONRF1 KMT2E ZCCHC17 XPO5 EIF4G2 ZFP36L1 GSN CELSR2 RAC2 PRCC TOR2A NFIB ATP6V1A ATXN2 ADPGK PPIF GBP5 ZXDA LRIF1 LARS1 SLC39A3 ZMYM5 RRM2B MT-CO3
RNF26 UBQLN2 EDRF1 ITGB8 ZNF254 IQSEC1 ACTB MRPL2 CERS6 HSD17B12 FLNA CHSY1 FARSB ZFP30 KDM3B RORA POLK MZT1 BIRC6 PKN2 AGO2 TMEM245 BAG6 ARID1A EIF2AK2
ELK4 CUL3 POFUT4 OSBPL1A ARHGAP17 DDX39A SMYD5 REST ERLIN2 BTG2 SPAST SPARC VMA12 CCDC32 TBC1D17 FOCAD P4HA1 PPARGC1B KPNA1 UBAP2L PRC1 MED13 ATL2 RNF38 SNX27
SMIM15 RPS6KB1 PATZ1 YIPF3 CNOT3 CREBRF H3C14 LSM3 LYSMD3 SH3PXD2A CYB5B TM7SF2 VAMP2 WHAMM TNPO2 ZNF609 MIS12 THAP12 CPEB2 FNIP2 USP28 HOXA3 VPS54 TNRC6A ZNF217
POLG CCND1 MAML2 RHEBL1 CA11 PSMA2 HIST1H3B SF3A1 RAD21 PITHD1 TNIK RAVER1 OAS2 CISD3 STK38 MKNK2 PRMT5 ADD3 TAB2 RHEB TMEM60 FZD6 INTS5 IKZF2 RC3H2
RAB7A CPNE3 PTBP1 PRDX3 DCAF5 FDPS ADD1 MTPN KIF4B MAP4 PRDM1 HNRNPF CEPT1 ZNF652 FRS2 SRSF4 PLPP3 TEP1 DYRK1B PTOV1 FMNL1 ASAP1 ARID5B

microRNA: hsa-miR-505-5p
